ATP2B1
Homo sapiens, Harmonizome dataset Pathway Commons Protein-Protein Interactions

ATPase, Ca++ transporting, plasma membrane 1. The protein encoded by this gene belongs to the family of P-type primary ion transport ATPases characterized by the formation of an aspartyl phosphate intermediate during the reaction cycle. These enzymes remove bivalent calcium ions from eukaryotic cells against very large concentration gradients and play a critical role in intracellular calcium homeostasis. The mammalian plasma membrane calcium ATPase isoforms are encoded by at least four separate genes and the diversity of these enzymes is further increased by alternative splicing of transcripts. The expression of different isoforms and splice variants is regulated in a developmental, tissue- and cell type-specific manner, suggesting that these pumps are functionally adapted to the physiological needs of particular cells and tissues. This gene encodes the plasma membrane calcium ATPase isoform 1. Alternatively spliced transcript variants encoding different isoforms have been identified. [provided by RefSeq, Jul 2008] (NCBI Entrez Gene Database, 490)

Link: http://www.ncbi.nlm.nih.gov/gene/490
Set type: interacting protein
Association: protein-protein associations from low-throughput or high-throughput protein-protein interaction data
Measurement: association by data aggregation

Genes (485):
AARS1, ABCD1, ACLY, ACOT8, ACSL3, ACTA2, ACTG1, ACTG2, ACTN1, ACTN2, ACTN3, ACTN4, ADK, AFG3L2, AGPAT5, AHCY, AIMP1, AKAP9, ALAD, ALDH18A1, ALDH1L2, ALDH2, AP1B1, AP2B1, AP3B1,
APEH, ARFGEF1, ARFGEF2, ARHGAP4, ARHGEF2, ARHGEF7, ATAD1, ATAD3A, ATAD3B, ATAD3C, ATG7, ATL3, ATP1A1, ATP1A2, ATP1A3, ATP1A4, ATP2A1, ATP2A2, ATP2A3, ATP2B2, ATP2B3, ATP2B4, ATP4A, ATP5F1B, ATP5PF,
ATP6V1A, ATP6V1B2, ATP6V1H, ATXN10, BABAM2, BAG6, BCR, BTRC, BUB3, BZW2, CALD1, CALM1, CAMK2A, CAMK2B, CAMK2D, CAMK2G, CAND1, CANX, CAP1, CAPN2, CAPZA1, CARD9, CARS1, CAT, CCT2,
CCT3, CCT5, CCT6A, CCT7, CCT8, CDC37, CHI3L1, CKAP4, CLGN, CLTC, CNGA1, CNGB1, CNOT10, CNOT11, CNOT3, CNTNAP1, COLGALT1, COPA, COPB1, COPB2, COPE, COPG1, COPG2, CORO7, CPLX1,
CPSF6, CPT1A, CSDE1, CSE1L, CSNK2A1, CSTF3, CTPS1, CTPS2, CUL1, CUL4A, CUL4B, CYB5R1, CYFIP1, CYFIP2, CYRIA, CYRIB, DAGLB, DARS1, DCTN2, DDB1, DDOST, DES, DHCR24, DHCR7, DHX15,
DHX9, DLG4, DLST, DMD, DNAJA1, DNAJA2, DNAJC9, DNM1, DNM1L, DNM2, DNM3, DOCK8, DPYSL2, DYNC1I2, DYNC1LI2, EEF1D, EEF1G, EEF2, EFTUD2, EIF3B, EIF3D, EIF3F, EIF3H, EIF4A1, EIF4A2,
EIF4G1, EIF4G3, ELMO2, ERBIN, ERGIC3, ERLIN1, ERLIN2, ESYT1, ESYT2, EXOC5, FAF2, FANCI, FAR1, FASN, FASTKD4, FBXW11, FDFT1, FKBP8, GALK1, GARS1, GART, GFPT1, GFPT2, GMPS, GNA12,
GNA13, GNAI2, GNAI3, GNAL, GNAO1, GNAS, GNAT3, GRIN1, GRIN2A, GRIN2B, GRIN2C, GRIN2D, GRK2, GRK3, HACD3, HADHA, HADHB, HARS1, HAT1, HEATR3, HNRNPD, HNRNPH1, HNRNPM, HNRNPR, HSD17B12,
HSP90AA1, HSP90AA2P, HSP90AA4P, HSP90AB1, HSP90AB2P, HSP90AB4P, HSP90B1, HSPA9, HSPD1, IARS1, IDH1, IDH2, IKBIP, IKBKB, IKBKG, ILKAP, IMMT, IMPDH2, IPO5, IPO7, IPO8, IPO9, ITGA1, ITGB2, ITGB5,
KARS1, KCTD12, KHSRP, KIF5A, KIF5B, KIF5C, KLC1, KPNB1, KTN1, LANCL1, LARS1, LCP1, LGR4, LMAN2, LMOD1, LPCAT1, LPCAT2, LRPPRC, LRRC8C, M6PR, MAPK1, MARS1, MCM2, MCM4, MCM6,
MOGS, MSH2, MTA2, MYBPC1, MYBPC2, MYBPC3, MYH11, MYH3, MYH6, MYH8, MYH9, MYL1, MYL12B, MYL2, MYL3, MYL4, MYL6, MYL6B, MYL9, MYO1E, MYO1F, NCAPG, NCKAP1L, NCSTN, NDUFS1,
NEB, NEDD8, NEFL, NEK9, NFATC1, NFATC2, NFATC3, NIBAN1, NOMO1, NONO, NRDC, NSF, NUCLEOLIN, OGDH, OGDHL, OLA1, OPLAH, OTULINL, PABPC1, PABPC3, PABPC4, PAICS, PCBP1, PCBP2, PDCD6IP,
PDHA1, PDHB, PDIA6, PEX19, PFKL, PFKP, PHGDH, PIP4P1, PLA2G4A, PLAA, PLIN3, PLOD1, PLS1, PLS3, POLD1, PPA2, PPFIA1, PPFIA2, PPFIA3, PPFIA4, PPP1CA, PPP1CB, PPP1CC, PPP2CB, PPP2R2A,
PPP2R5E, PPP3CA, PPP3CB, PPP3R1, PPT1, PREB, PRKACA, PRKACB, PRKAG1, PRKCA, PRKCB, PRKCD, PRKCZ, PRKDC, PRKN, PRMT1, PRMT5, PRR4, PSMC3, PSMC4, PSMC5, PSMC6, PSMD1, PSMD11, PSMD12,
PSMD13, PSMD14, PSMD2, PSMD3, PSMD6, PSMD7, PTK2B, PXN, PYGB, PYGL, PYGM, QARS, RAB3A, RANBP1, RANBP2, RARS1, RASGRF1, RASGRF2, RASGRP1, RASGRP2, RASGRP4, RBBP4, RHO, RIMS1, RNF2,
RNH1, RNPEP, RPLP0, RPS6KA1, RPS6KA2, RPS6KA3, RRM1, RTN3, RTN4, SART3, SCAMP3, SCCPDH, SCFD2, SCYL1, SDHA, SEC23B, SEC63, SERPINB8, SERPINH1, SF3A1, SFXN3, SGPL1, SH3BP1, SKP1, SLC17A7,
SLC1A5, SLC25A12, SLC25A13, SLC25A24, SLC27A4, SLC3A2, SLC7A5, SLIRP, SMARCB1, SNAP25, SORBS1, SORBS3, SQOR, SRPRA, STAT3, STX1A, STXBP1, STXBP2, SUN2, SURF4, SYNCRIP, SYT1, SYT5, TARS1, TCAP,
TECR, TERF2, TIMM50, TLN1, TMEM192, TMOD1, TMPO, TNNC1, TNNC2, TNNI1, TNNI2, TNNI3, TNNT1, TNNT2, TNNT3, TNPO1, TNPO2, TPM1, TPM2, TPM3, TPM4, TPP1, TRAP1, TRIM28, TRIP13,
TSPOAP1, TTN, TUBAL3, TUBB1, TUBB3, TUBB4A, TUBB8, TUFM, UBA1, UBA7, UBC, UBE3C, UNC13B, UQCRC2, USP15, VAMP2, VARS1, VCL, VCP, VDAC2, VIM, VPS35, WASHC5, WDR77, XPO1,
XPO4, XPO5, XPO7, XPOT, XRCC4, XRCC5, XRCC6, YWHAE, ZMPSTE24, ZWILCH
